Organism: Homo sapiens
Source: miEAA, GO Annotations indirect mature

microRNAs (220):
hsa-let-7b-5p hsa-miR-106a-5p hsa-miR-106b-5p hsa-miR-1180-3p hsa-miR-1200 hsa-miR-122-5p hsa-miR-1244 hsa-miR-1255a hsa-miR-1255b-5p hsa-miR-1268a hsa-miR-1268b hsa-miR-1285-3p hsa-miR-129-5p hsa-miR-1307-3p hsa-miR-130a-3p hsa-miR-130b-3p hsa-miR-132-3p hsa-miR-142-5p hsa-miR-143-3p hsa-miR-143-5p hsa-miR-1470 hsa-miR-154-3p hsa-miR-15b-5p hsa-miR-17-5p hsa-miR-181a-5p
hsa-miR-181b-2-3p hsa-miR-181b-3p hsa-miR-185-3p hsa-miR-18b-3p hsa-miR-196a-5p hsa-miR-196b-5p hsa-miR-197-3p hsa-miR-199a-3p hsa-miR-19a-3p hsa-miR-19b-3p hsa-miR-205-3p hsa-miR-20a-5p hsa-miR-20b-5p hsa-miR-2110 hsa-miR-214-3p hsa-miR-216b-5p hsa-miR-218-5p hsa-miR-224-5p hsa-miR-28-5p hsa-miR-301a-3p hsa-miR-301b-3p hsa-miR-30a-3p hsa-miR-30a-5p hsa-miR-30d-3p hsa-miR-30e-3p
hsa-miR-3135b hsa-miR-3150a-3p hsa-miR-3150b-3p hsa-miR-3157-3p hsa-miR-3157-5p hsa-miR-3183 hsa-miR-3187-5p hsa-miR-320a-3p hsa-miR-320b hsa-miR-329-3p hsa-miR-335-5p hsa-miR-33a-3p hsa-miR-34a-5p hsa-miR-3605-5p hsa-miR-3609 hsa-miR-3614-3p hsa-miR-3616-5p hsa-miR-3652 hsa-miR-3663-3p hsa-miR-3666 hsa-miR-369-3p hsa-miR-370-5p hsa-miR-371b-3p hsa-miR-374a-5p hsa-miR-374b-5p
hsa-miR-375-3p hsa-miR-378a-3p hsa-miR-378a-5p hsa-miR-378g hsa-miR-3927-3p hsa-miR-3927-5p hsa-miR-3936 hsa-miR-423-3p hsa-miR-4252 hsa-miR-4253 hsa-miR-4261 hsa-miR-4271 hsa-miR-4279 hsa-miR-4286 hsa-miR-4287 hsa-miR-4295 hsa-miR-4297 hsa-miR-4301 hsa-miR-4307 hsa-miR-4314 hsa-miR-4324 hsa-miR-4328 hsa-miR-4420 hsa-miR-4430 hsa-miR-4433a-3p
hsa-miR-4438 hsa-miR-4469 hsa-miR-4486 hsa-miR-449b-3p hsa-miR-450a-2-3p hsa-miR-4514 hsa-miR-451a hsa-miR-454-3p hsa-miR-454-5p hsa-miR-4638-5p hsa-miR-4639-3p hsa-miR-4643 hsa-miR-4667-3p hsa-miR-4675 hsa-miR-4685-3p hsa-miR-4689 hsa-miR-4691-3p hsa-miR-4691-5p hsa-miR-4692 hsa-miR-4695-3p hsa-miR-4703-3p hsa-miR-4708-5p hsa-miR-4723-3p hsa-miR-4725-3p hsa-miR-4741
hsa-miR-4760-3p hsa-miR-4761-3p hsa-miR-4768-3p hsa-miR-4770 hsa-miR-4784 hsa-miR-4795-5p hsa-miR-4796-3p hsa-miR-483-5p hsa-miR-487a-3p hsa-miR-494-3p hsa-miR-498-5p hsa-miR-499a-3p hsa-miR-499b-3p hsa-miR-5000-5p hsa-miR-5003-5p hsa-miR-504-3p hsa-miR-513a-5p hsa-miR-5189-5p hsa-miR-5190 hsa-miR-519a-3p hsa-miR-519b-3p hsa-miR-519c-3p hsa-miR-519d-3p hsa-miR-526b-3p hsa-miR-544b
hsa-miR-548ah-5p hsa-miR-548c-3p hsa-miR-550a-3p hsa-miR-5581-5p hsa-miR-5590-3p hsa-miR-5692b hsa-miR-5692c hsa-miR-5693 hsa-miR-5696 hsa-miR-5698 hsa-miR-573 hsa-miR-579-3p hsa-miR-584-5p hsa-miR-585-3p hsa-miR-6085 hsa-miR-6088 hsa-miR-612 hsa-miR-615-3p hsa-miR-6499-3p hsa-miR-6500-3p hsa-miR-6512-3p hsa-miR-660-3p hsa-miR-664a-3p hsa-miR-664b-3p hsa-miR-668-3p
hsa-miR-6720-5p hsa-miR-6721-5p hsa-miR-6734-3p hsa-miR-6741-3p hsa-miR-6763-5p hsa-miR-6769b-3p hsa-miR-6773-3p hsa-miR-6777-3p hsa-miR-6780b-5p hsa-miR-6786-3p hsa-miR-6789-3p hsa-miR-6791-3p hsa-miR-6792-3p hsa-miR-6808-3p hsa-miR-6810-5p hsa-miR-6813-5p hsa-miR-6817-3p hsa-miR-6829-3p hsa-miR-6831-5p hsa-miR-6845-3p hsa-miR-6846-3p hsa-miR-6849-3p hsa-miR-6853-5p hsa-miR-6857-5p hsa-miR-6858-5p
hsa-miR-6859-3p hsa-miR-6860 hsa-miR-6862-5p hsa-miR-6867-3p hsa-miR-6869-5p hsa-miR-6873-3p hsa-miR-6883-3p hsa-miR-6888-5p hsa-miR-6894-5p hsa-miR-7110-3p hsa-miR-7111-3p hsa-miR-7113-3p hsa-miR-766-3p hsa-miR-769-5p hsa-miR-7973 hsa-miR-8081 hsa-miR-9-3p hsa-miR-92b-3p hsa-miR-93-5p hsa-miR-944

microRNA set: response to epidermal growth factor (GO:0070849)
